Organism: Homo sapiens
Source: DISEASES (Jensen lab), knowledge channel; confidence from 1 to 5

Genes annotated directly (3):
- ACTB (actin beta): confidence 2, AmyCo
- ACTG1 (actin gamma 1): confidence 2, AmyCo
- LGALS7 (galectin 7): confidence 2, AmyCo

Genes annotated directly: confidence 4, UniProtKB-KW (312):
LCK YAP1 CFHR1 ZFYVE19 ELL ETV6 RHOA KAT6A XBP1 FSTL3 GFI1B SACK1B SPECC1 TCTA NCOA4 CD46 SEC31A CCDC6 BMI1 CD59 AURKA CDT1 CDKN1B SACK1D VPS4A
TCF3 NPRL2 SH3GL1 BRCC3 LGR6 WNT3 CFB ETS1 BTG1 PCM1 FGF3 REL RBM15 TPM3 MYC TOP1 G6PD HMGA2 AFF4 STX11 NSD2 MLLT11 TAL2 C10orf90 BCL10
PIEZO1 HEATR3 FOXO1 TCHP CREB3L2 FOXO4 CTCF TRIM37 FOS CFHR5 MECOM GSR SS18 SUFU WDR11 KDSR LIMD1 FCGR2B PDGFD ATP11C BCL6 XAF1 RASSF5 AGR2 HCK
PDGFRB BCAS4 HOPX SSX1 STIL BCL3 MFHAS1 ECT2 ING4 BPGM ARHGEF12 TPR RPL35 BCL2 EVI2B URI1 TCL1A ACSL4 MCC FGF5 PAX5 WNT1 ALDOA BRD7 TLX1
JUN AFDN RBMX ZBTB7C MCF2L RUFY3 FOXO3 NKX3-1 DCUN1D1 ELF4 UNC13D LHX4 CSNK2A3 BCAS3 CAVIN3 FES CEACAM6 NCKIPSD LYN AMMECR1 AKAP13 SRC BUB1B EPO MOS
PAX7 CFH THBD FAM3C SLC19A1 C1GALT1C1 PAX3 KCTD6 RNF213 ING1 MTCP1 POU2AF1 CRK FGF4 CPOX IKBKB VAV1 KCTD11 IL2 MLLT3 PNN DDIT3 PTTG2 JAZF1 HIC1
BRMS1 DAB2 TRIM27 SET LETMD1 PAF1 PATZ1 PRKDC CCAR2 USP4 HK1 AK1 MLLT1 AXIN1 HOXA9 PTTG1 RARB DAB2IP NSD3 NCOA1 SACK1A TNFRSF17 ARHGAP26 EVI2A EPB41
SSX2B KIF20B PLAG1 TP73 GLI1 SUZ12 KCNE5 PIM1 KCTD21 SIRT4 STYK1 NTRK1 MYB LIN9 CFI BAX ZNF320 SSX2 TSC2 AXL CCNL1 ARHGEF5 AGAP2 ASPSCR1 DCC
TFPT CYBC1 PIM2 PRF1 PDCD4 MAS1 ENTPD5 PRC1 RPS15A PBX1 MCF2 GMPS CMC4 TXNIP GPS2 DNAJC27 PTCH1 SPI1 EPS15 DEK NF2 GCLC GAS7 RHAG ZMYND11
SKI NDRG2 BCL9 CFHR3 MLH1 GSDME NUP214 FRK MLLT6 MERTK CD3D BANP NET1 TFE3 SIRT6 DOCK4 USP6 PHB1 NEURL1 ZMYND8 BCL11B CYLD FER FRAT1 CARS1
FGR JAK3 PARK7 FYN OLIG2 C3 ETS2 PGK1 TBC1D3 RRAS2 CCN4 DGKE RECK WWTR1 SETD2 TCL1B LPIN2 LMO2 MSH2 PIM3 TAL1 MLLT10 GPI PTPRC PICALM
NR4A3 AKT2 TPI1 CBL NSD1 HIF3A CEACAM5 MAFB TRIM24 RPL18 GSS FYRD1 ZNF521 WWOX SALL4 RAB8A DDX6 HLF AFF1 TFG PRCC ZAP70 AKIP1 AMBRA1 CHD5
YES1 PRKCA SLC2A1 AK2 MRTFA KCNN4 CSF1R FGF6 PYCARD TAF15 LYL1 PRKCI

Genes annotated directly: confidence 3, AmyCo | confidence 4, AmyCo (5):
KRT1, KRT14, KRT5, SAA1, SAA2

Genes annotated directly: confidence 5, MedlinePlus (192):
AADAC, AAMP, AANAT, AARS1, ABCA3, ABCB7, ALAS2, AMER1, AMN, AR, ARID1A, ASIP, ATM, ATRX, BAP1, BARD1, BTK, CALR, CARD11, CASP8, CCNE1, CD19, CD81, CD82, CDH1,
CDK10, CDK4, CDK6, CDKN1A, COL1A1, COMT, CR2, CREBBP, CSF3R, CTLA4, CTNNA1, CTNNB1, CUBN, CXCR4, CYP19A1, DCLRE1C, DDR2, DGCR8, DLEC1, DROSHA, EGF, EHBP1, ELANE, ELF3, EP300,
ERBB2, ERBB3, ETV4, EZH2, F10, F11, F13A1, F13B, F5, F7, FAAP100, FANCM, FAT1, FCRL4, FEV, FGFR3, FGFR4, FIP1L1, FOXN1, G6PC3, GFI1, GNMT, H19, HAX1, HERC2,
HNF1B, HOXB13, ICOS, IDH1, IDH2, IGF2, IKZF1, IL21, IRF4, ITGA6, JAGN1, KDM6A, KEAP1, KIF1B, KITLG, KLF6, KMT2B, KMT2C, KMT2D, LAMA2, LIG4, LRBA, LRP2, LSP1, MAD1L1,
MAP2K1, MAP3K1, MC1R, MED12, MITF, MPL, MRE11, MS4A1, MSMB, MSR1, MTAP, MX2, MYD88, MYH7B, NBN, NDC80, NFKB1, NOTCH1, NRG1, NUMA1, OCA2, OPCML, ORAI1, PCDHA13, PCNT,
PEG3, PHOX2B, PIGU, PLA2G6, PLXNB1, PNP, POT1, POU6F2, PPP2R1B, PRKN, PTPN3, PWWP3A, RAC1, RAD50, RAD51D, RADIL, RB1, REST, RHOB, RIT1, RNASEL, RNF43, ROBO2, RPL31, RPL36,
RPS15, RPS27A, SDHA, SDHB, SDHC, SDHD, SLC2A4, SLC45A2, SMAD4, SMARCA4, SPTAN1, SRD5A2, STAG2, STAT3, STAT5B, STIM1, STK11, TAP1, TAP2, TAPBP, TBX1, TBXT, TCIRG1, TCN2, TERT,
TGFBR1, THPO, TMEM127, TNFRSF13B, TNFRSF13C, TOX3, TPCN2, TRNT1, TYR, TYRP1, VPS45, VWF, WAS, WRN, XRCC3, ZFHX3, ZNF341

Genes annotated directly: confidence 5, MedlinePlus | confidence 4, UniProtKB-KW (132):
- CDIN1 (CDAN1 interacting nuclease 1)
- FANCG (FA complementation group G)
- MXI1 (MAX interactor 1, dimerization protein)
- EPB42 (erythrocyte membrane protein band 4.2)
- EGLN1 (egl-9 family hypoxia inducible factor 1)
- IL7R (interleukin 7 receptor)
- GNAS (GNAS complex locus)
- ETV1 (ETS variant transcription factor 1)
- RFX5 (regulatory factor X5)
- PIK3CA (phosphatidylinositol-4,5-bisphosphate 3-kinase catalytic subunit alpha)
- PKLR (pyruvate kinase L/R)
- UBE2T (ubiquitin conjugating enzyme E2 T)
- SEC23B (SEC23 homolog B, COPII component)
- KIT (KIT proto-oncogene, receptor tyrosine kinase)
- PBRM1 (polybromo 1)
- RAF1 (Raf-1 proto-oncogene, serine/threonine kinase)
- WT1 (WT1 transcription factor)
- HBA1 (hemoglobin subunit alpha 1)
- PALB2 (partner and localizer of BRCA2)
- IL2RG (interleukin 2 receptor subunit gamma)
- ELAC2 (elaC ribonuclease Z 2)
- RPL11 (ribosomal protein L11)
- CYBB (cytochrome b-245 beta chain)
- RPS10 (ribosomal protein S10)
- BRIP1 (BRCA1 interacting DNA helicase 1)
- RFWD3 (ring finger and WD repeat domain 3)
- RPS19 (ribosomal protein S19)
- SLX4 (SLX4 structure-specific endonuclease subunit)
- MDM2 (MDM2 proto-oncogene)
- KLF1 (KLF transcription factor 1)
- VHL (von Hippel-Lindau tumor suppressor)
- SLC4A1 (solute carrier family 4 member 1 (Diego blood group))
- SPTB (spectrin beta, erythrocytic)
- APC (APC regulator of Wnt signaling pathway)
- ARAF (A-Raf proto-oncogene, serine/threonine kinase)
- RUNX1T1 (RUNX1 partner transcriptional co-repressor 1)
- NPM1 (nucleophosmin 1)
- FANCC (FA complementation group C)
- CCND1 (cyclin D1)
- FUS (FUS DNA/RNA binding protein)
- FGFR2 (fibroblast growth factor receptor 2)
- KIF23 (kinesin family member 23)
- RPL15 (ribosomal protein L15)
- BRAF (B-Raf proto-oncogene, serine/threonine kinase)
- PML (PML nuclear body scaffold)
- RPL5 (ribosomal protein L5)
- MYH11 (myosin heavy chain 11)
- ROS1 (ROS proto-oncogene 1, receptor tyrosine kinase)
- HBB (hemoglobin subunit beta)
- EPOR (erythropoietin receptor)
- MAD2L2 (mitotic arrest deficient 2 like 2)
- NCF2 (neutrophil cytosolic factor 2)
- NCF4 (neutrophil cytosolic factor 4)
- ALK (ALK receptor tyrosine kinase)
- TET2 (tet methylcytosine dioxygenase 2)
- MAP3K8 (mitogen-activated protein kinase kinase kinase 8)
- CDKN2A (cyclin dependent kinase inhibitor 2A)
- FANCD2 (FA complementation group D2)
- EPHB2 (EPH receptor B2)
- CYBA (cytochrome b-245 alpha chain)
- NFKB2 (nuclear factor kappa B subunit 2)
- RAD51 (RAD51 recombinase)
- RARA (retinoic acid receptor alpha)
- XRCC2 (X-ray repair cross complementing 2)
- RPS17 (ribosomal protein S17)
- CHEK2 (checkpoint kinase 2)
- RFXAP (regulatory factor X associated protein)
- KRAS (KRas proto-oncogene, GTPase)
- SPTA1 (spectrin alpha, erythrocytic 1)
- FLT3 (fms related receptor tyrosine kinase 3)
- FANCF (FA complementation group F)
- CDAN1 (codanin 1)
- RPS29 (ribosomal protein S29)
- RPS24 (ribosomal protein S24)
- FANCA (FA complementation group A)
- RET (ret proto-oncogene)
- MYCN (MYCN proto-oncogene, bHLH transcription factor)
- NRAS (NRAS proto-oncogene, GTPase)
- RPS28 (ribosomal protein S28)
- HBA2 (hemoglobin subunit alpha 2)
- ANK1 (ankyrin 1)
- CDC73 (cell division cycle 73)
- FANCL (FA complementation group L)
- NCF1 (neutrophil cytosolic factor 1)
- KMT2A (lysine methyltransferase 2A)
- BRCA1 (BRCA1 DNA repair associated)
- RPL26 (ribosomal protein L26)
- EWSR1 (EWS RNA binding protein 1)
- CBFB (core-binding factor subunit beta)
- FANCI (FA complementation group I)
- CIITA (class II major histocompatibility complex transactivator)
- ABL1 (ABL proto-oncogene 1, non-receptor tyrosine kinase)
- EPAS1 (endothelial PAS domain protein 1)
- RAG2 (recombination activating 2)
- FANCE (FA complementation group E)
- RPS26 (ribosomal protein S26)
- EGFR (epidermal growth factor receptor)
- IRF1 (interferon regulatory factor 1)
- NF1 (neurofibromin 1)
- MET (MET proto-oncogene, receptor tyrosine kinase)
- FANCB (FA complementation group B)
- GATA1 (GATA binding protein 1)
- PDGFRA (platelet derived growth factor receptor alpha)
- TSR2 (TSR2 ribosome maturation factor)
- ERG (ETS transcription factor ERG)
- SMARCB1 (SWI/SNF related BAF chromatin remodeling complex subunit B1)
- RPL27 (ribosomal protein L27)
- RAD51C (RAD51 paralog C)
- LMO1 (LIM domain only 1)
- AKT1 (AKT serine/threonine kinase 1)
- PTEN (phosphatase and tensin homolog)
- RPS7 (ribosomal protein S7)
- RUNX1 (RUNX family transcription factor 1)
- PRKCD (protein kinase C delta)
- TSC1 (TSC complex subunit 1)
- ERCC4 (ERCC excision repair 4, endonuclease catalytic subunit)
- ADA (adenosine deaminase)
- BRCA2 (BRCA2 DNA repair associated)
- BCR (BCR activator of RhoGEF and GTPase)
- RASSF1 (Ras association domain family member 1)
- JAK2 (Janus kinase 2)
- RFXANK (regulatory factor X associated ankyrin containing protein)
- PDGFB (platelet derived growth factor subunit B)
- RPS27 (ribosomal protein S27)
- ZBTB16 (zinc finger and BTB domain containing 16)
- FLI1 (Fli-1 proto-oncogene, ETS transcription factor)
- RACGAP1 (Rac GTPase activating protein 1)
- TP53 (tumor protein p53)
- HRAS (HRas proto-oncogene, GTPase)
- MAF (MAF bZIP transcription factor)
- RPL35A (ribosomal protein L35a)
- RAG1 (recombination activating 1)

Genes annotated directly: confidence 4, AmyCo (8):
APCS APOA4 APOE CALCA CALCB CHGB ODAM PRL

Term: ICD10:D
